Plasmacytoid dendritic cell(pDC), Thymus
Homo sapiens, CellMarker 2.0

Cell Ontology: CL:0000784
Papers: A cell atlas of human thymic development defines T cell repertoire formation. Science (New York, N.Y.) 2020 (PMID 32079746) | Single-Cell RNA-Seq Mapping of Human Thymopoiesis Reveals Lineage Specification Trajectories and a Commitment Spectrum in T Cell Development. Immunity 2020 (PMID 32553173)
Tissue: Thymus
Condition: normal

Marker genes (6):
- CLEC4C (C-type lectin domain family 4 member C): experiment (PMID 32079746)
- IL3RA (interleukin 3 receptor subunit alpha): experiment (PMID 32553173)
- IRF7 (interferon regulatory factor 7): experiment (PMID 32553173)
- IRF8 (interferon regulatory factor 8): experiment (PMID 32553173)
- JCHAIN (joining chain of multimeric IgA and IgM): experiment (PMID 32079746)
- SPIB (Spi-B transcription factor): experiment (PMID 32553173)
